# ZBTB47 (zinc finger and BTB domain containing 47)

Organism: Homo sapiens
Source: ChEA3 tissue library, liver
Content: genes co-expressed with the factor in samples of this tissue

Co-expressed genes (300):
MARVELD1, FBN1, MOXD1, SYDE1, CCDC80, RECK, LAYN, CUEDC1, TMEM43, COL1A2, RP11-339B21.8, BMP1, MEIS3, COL12A1, ATP2B4, COL5A1, ZBTB4, FAP, KANK2, NIBAN2, WNT5A, SPEG, TOM1L2, EVI5L, SEMA3C,
CD248, AHDC1, CHST14, PALLD, DCTN1, CERCAM, CCDC89, EHD2, GNA12, GLT8D2, ITGB5, TIMP2, SLC39A13, LRRC17, B3GNT9, EFEMP2, COL16A1, CTIF, JCAD, CFAP184, FSTL1, PIP5K1C, FZD1, PCDHGA12, UBTD1,
MXD4, PEA15, PTK7, C22orf23, NLGN2, S1PR3, MXRA8, CHPF2, NIPAL3, SNAI2, PLEC, DKK3, RP11-686D22.7, MAP4, LRP1, CLIP3, NID2, TENM3, ADAMTS2, P3H3, GPSM1, SH3BP5L, ABCC1, FKBP9, ANKRD52,
RAB11FIP5, TPBG, TEAD3, FZD2, PSG5, MTCL3, MXRA7, JPH2, CNOT12, OSR1, CTHRC1, SYNC, KIRREL1, ADGRB2, NUMBL, EPN2, FRMD6, HOMER3, ACTN1, PAPPA, PRX, ADAMTS6, SUFU, SRGAP2, MAP3K6,
SNX12, CNPY4, ZBTB22, LTBP1, ARMCX2, PCDHGC3, SEMA5A, LTBP2, ATP10D, EMILIN1, GPC1, CDKN2B, PCDHGA11, SAMTOR, TMEM240, GPX8, CENPB, PARVA, CCIN, PRPH2, PORCN, NACAD, PIANP, IRX2-DT, MYO9B,
PXN, NTM, PHLDA3, LZTS2, PXDN, GLI2, SCARA3, TWIST2, DDR2, RIPOR1, EVA1B, TAOK2, LMNA, ABL1, IFT140, AC006987.6, MICALL1, PKD1, NLRP10, SCARF2, DYRK1B, RBFOX2, NRK, FZD6, MEGF8,
OVCH2, ANO4, ANXA8L1, GAS6, SLITRK6, ANXA8, SVIL, TFE3, SLC27A6, PPM1AP1, EDIL3, RP11-579D7.8, C8orf48, FN1, COL5A2, WIZ, CACNA2D3, C14orf132, LRP10, DUX4L50, SLC9A1, AHNAK2, PIEZO1, DTX3, FGD1,
TRERF1, RPL29P19, UBASH3B, RNF145, ADGRA2, PTGES, RP11-529A4.4, NCS1, ARMC9, NCKAP5L, NES, ZNF777, PYGO1, COL1A1, CSPG4, PLEKHM2, NTF4, NALF1, PHETA2, TIMP3, CAPNS1, ASAP3, CAVIN3, SPARC, MDGA1,
VGLL3, OR2T10, NFIX, CNTNAP1, RAI1, TMTC1, FKBP10, SEPTIN11, IQSEC2, RPS6KA2, PAMR1, LIMA1, DLGAP4, CAVIN1, MAP7D1, NCDN, TBX18, ALDH1L2, TCEAL3, BFSP1, C11orf68, FOXD1, NREP, DNAI3, MYOCD,
LOXL2, HRH1, AFAP1, FBLN2, ZNF425, CCDC71, STXBP6, SMG6, FBXW8, OR13E1P, KRT17P1, CTB-60B18.22, COL6A1, HDLBP, A2ML1, SRGAP2D, EFS, PFN2, CCN1, RABEP2, SKI, CCDC102A, BEND6, TRAM2, UCN2,
PLPPR2, CTF1, ARHGAP31, MFAP5, SH3RF3, ZNF469, ENTREP3, BDKRB2, GOLGA2, JDP2, SOCS5, TMTC2, SHC3, PI4KB, HNRNPUL2-BSCL2, TSHZ3, OR2T5, HSD17B1P1, PCDHGB5, IRX2, MB21D2, ADAM9, LOXL1, RUSC2, TMEM184B,
FAM171A2, EPHB2, CHD3, SDC3, NME2P1, THBS3, ZMIZ1, LYPD3, MRAS, CPXM2, SIX1, KIAA1755, DSC3, SNPH, P3H4, COL7A1, CHN1, TBC1D9B, ELF4, TBX2, CORO6, WWC3, B4GALT2, EMILIN2, DLG4
